Organism: Homo sapiens
Source: Gene Ontology annotations
Aspect: molecular function
Evidence codes: IBA biological aspect of ancestor; IDA direct assay; IEA electronic annotation; ISS sequence or structural similarity

Genes annotated directly (6):
- GRIA1 (glutamate ionotropic receptor AMPA type subunit 1): enables, IEA
- MCOLN1 (mucolipin TRP cation channel 1): enables, IDA PMID:25720963; IDA PMID:29019983
- P2RX1 (purinergic receptor P2X 1): enables, IDA PMID:15056721; IDA PMID:8961184
- P2RX4 (purinergic receptor P2X 4): enables, IDA PMID:9016352; ISS (occurs in microglial cell; part of cellular response to ATP); IEA
- TRPM2 (transient receptor potential cation channel subfamily M member 2): enables, IDA PMID:19171771; IDA PMID:25620041; IDA PMID:27333281; IDA PMID:28775320; 4 more
- TRPM8 (transient receptor potential cation channel subfamily M member 8): enables, IBA

Further genes annotated to more specific terms (22):
- BNIP1 (BCL2 interacting protein 1)
- GRIA3 (glutamate ionotropic receptor AMPA type subunit 3)
- GRIK1 (glutamate ionotropic receptor kainate type subunit 1)
- GRIK2 (glutamate ionotropic receptor kainate type subunit 2)
- GRIK3 (glutamate ionotropic receptor kainate type subunit 3)
- GRIN1 (glutamate ionotropic receptor NMDA type subunit 1)
- GRIN2A (glutamate ionotropic receptor NMDA type subunit 2A)
- GRIN2B (glutamate ionotropic receptor NMDA type subunit 2B)
- GRIN2D (glutamate ionotropic receptor NMDA type subunit 2D)
- ITPR1 (inositol 1,4,5-trisphosphate receptor type 1)
- ITPR2 (inositol 1,4,5-trisphosphate receptor type 2)
- ITPR3 (inositol 1,4,5-trisphosphate receptor type 3)
- MCOLN2 (mucolipin TRP cation channel 2)
- MCOLN3 (mucolipin TRP cation channel 3)
- PKD2 (polycystin 2, transient receptor potential cation channel)
- RYR1 (ryanodine receptor 1)
- RYR2 (ryanodine receptor 2)
- RYR3 (ryanodine receptor 3)
- TPCN1 (two pore segment channel 1)
- TPCN2 (two pore segment channel 2)
- TRPA1 (transient receptor potential cation channel subfamily A member 1)
- TRPV1 (transient receptor potential cation channel subfamily V member 1)

GO term: ligand-gated calcium channel activity
Enables the transmembrane transfer of a calcium ions by a channel that opens when a specific ligand has been bound by the channel complex or one of its constituent parts.
Identifier: GO:0099604
Parent terms: is a calcium channel activity; is a ligand-gated monoatomic cation channel activity
Child terms with annotated genes: intracellularly gated calcium channel activity (16); glutamate-gated calcium ion channel activity (9)
